# positive regulation of cellular response to macrophage colony-stimulating factor stimulus

Organism: Canis lupus familiaris
Source: Gene Ontology annotations
Aspect: biological process
Evidence codes: IEA electronic annotation

Any process that activates or increases the frequency, rate or extent of cellular response to macrophage colony-stimulating factor stimulus.

Genes annotated directly (2):
- TLR4 (toll like receptor 4): involved in, IEA
- TLR2 (toll like receptor 2): involved in, IEA

Identifier: GO:1903974
Synonyms: positive regulation of cellular response to M-CSF stimulus; positive regulation of cellular response to macrophage colony-stimulating factor; up regulation of cellular response to M-CSF stimulus; up regulation of cellular response to macrophage colony-stimulating factor; up regulation of cellular response to macrophage colony-stimulating factor stimulus; up-regulation of cellular response to M-CSF stimulus
Parent terms: is a positive regulation of response to macrophage colony-stimulating factor; is a regulation of cellular response to macrophage colony-stimulating factor stimulus
Regulates: positively regulates cellular response to macrophage colony-stimulating factor stimulus
